regulation of intraciliary retrograde transport
Sus scrofa, Gene Ontology annotations

Any process that modulates the frequency, rate or extent of intraciliary retrograde transport.

Identifier: GO:1905799
Synonyms: regulation of intraflagellar retrograde transport
Parent terms: is a regulation of intracellular transport; is a regulation of microtubule-based movement
Regulates: regulates intraciliary retrograde transport
Child terms with annotated genes: positive regulation of intraciliary retrograde transport (1)
Aspect: biological process
Evidence codes: IEA electronic annotation

Genes annotated directly (2):
- DYNLT2B (dynein light chain Tctex-type 2B): involved in, IEA
- TTC21B (tetratricopeptide repeat domain 21B): involved in, IEA

Further genes annotated to more specific terms (1):
GRK2
